Organism: Caenorhabditis elegans
Source: WormEnrichr library GO Molecular Function GeneRIF Predicted zscore
Set type: genes predicted for the term from their co-expression with genes already linked to it

Genes (200):
nlp-8, glc-3, cest-19, unc-103, dyn-1, cah-2, madd-4, frm-8, unc-79, unc-9, npr-27, gbb-2, egl-21, unc-25, tbc-8, nssp-70, glb-25, snt-3, tpan-1, aex-3, unc-80, sto-2, unc-14, pghm-1, npr-16,
T28D6.5, lgc-39, sbt-1, rimb-1, nep-26, tmem-132, kcnl-3, unc-58, jnk-1, arrd-6, nlp-14, fbxa-152, gpa-7, pitp-1, apt-9, ser-2, dop-5, dgk-5, seb-3, lgc-58, mec-1, aexr-3, dop-3, pdfr-1, gbb-1,
ptl-1, amt-3, unc-41, sol-1, clh-2, R02D5.6, glb-24, cdka-1, lron-5, npr-2, glr-5, twk-17, dop-2, dop-1, unc-2, egl-36, unc-18, rga-6, lim-9, C03H5.6, mpz-1, shk-1, H01G02.3, trk-1, trp-2,
mfsd-6, unc-17, egl-47, shl-1, F21D12.3, slo-2, F25E5.16, rbf-1, snt-4, lgc-57, ncx-4, eat-4, nanp-1, abts-3, dmsr-8, ubc-17, cha-1, npr-3, W05H12.1, kvs-3, mgl-3, nrx-1, klu-1, crf-1, prhg-1,
cpna-5, zig-5, sul-2, daf-5, lgc-56, npr-29, egl-2, lec-3, unc-77, npr-18, kcnl-1, F54C9.7, tbc-16, unc-104, unc-43, F20A1.4, dmsr-1, F32B5.7, lgc-46, marc-5, snt-7, nep-11, daf-37, srsy-2, npr-7,
gar-2, lge-1, F54G2.1, ilcr-1, T27A10.2, rpy-1, avr-14, T12A7.2, nlp-99, syd-1, unc-13, ida-1, ZK721.3, acy-2, rgs-6, egl-3, sue-1, tpa-1, cab-1, tag-180, clip-1, gpcp-1, ubc-21, ZC581.9, cah-6,
nca-2, pdf-1, C26D10.6, drn-1, snt-1, snet-1, nlp-18, rab-3, tyra-3, tom-1, unc-7, pde-1, nhr-1, VM106R.1, exp-2, frpr-18, ckr-2, twk-43, H10E21.5, lgc-38, ckr-1, K09E4.4, unc-10, cal-4, mec-18,
ssr-2, sipa-1, pll-1, cho-1, nlp-13, qui-1, nrsn-1, frpr-9, arcp-1, F28E10.1, acr-2, flp-9, DH11.5, flp-1, ZK265.7, K02F2.5, jip-1, unc-1, F10E7.9, cmk-1, che-7, pde-4, F19C6.3, kin-1, ccb-1

Gene set: G-protein coupled peptide receptor activity (GO:0008528)
